Set: Human rhinovirus A32 2A
Species: Homo sapiens
Database: Enrichr library Virus-Host PPI P-HIPSTer 2020
Set type: human proteins that interact, or are predicted to interact, with a virus or viral protein
Resource: http://phipster.org/

Genes (12):
ARHGEF4, GRB2, SFN, SRC, STAT1, STAT3, YWHAB, YWHAE, YWHAG, YWHAH, YWHAQ, YWHAZ
